Curated Gene Ontology annotations of one organism
Evidence codes: ISS sequence or structural similarity

cytoplasm (cellular component, GO:0005737)
- SRY (Sex-determining region Y protein): located in, ISS

mitochondrial inner membrane (cellular component, GO:0005743)
- MT-CYB (Cytochrome b): located in, ISS

nuclear speck (cellular component, GO:0016607)
- SRY: located in, ISS

nucleus (cellular component, GO:0005634)
- SRY: located in, ISS

Organism: Aethalodelphis obliquidens
